Acute Lymphoblastic Leukemia, with Lymphomatous Features
Homo sapiens, Rat Genome Database disease ontology annotations

Identifier: DOID:9002614
Synonyms: LALL; Lymphomatous ALL
Parent terms: is a acute lymphoblastic leukemia
Evidence codes: IAGP association of genotype and phenotype

Genes annotated directly (1):
- CYP2B6 (cytochrome P450 family 2 subfamily B member 6): susceptibility, IAGP PMID:19144407
